Transcription factor: JUND (JunD proto-oncogene, AP-1 transcription factor subunit)
Species: Homo sapiens
Database: ChEA3, ARCHS4 co-expression library
Content: the 300 genes whose expression follows the factor's most closely across public RNA-seq samples

Co-expressed genes (300):
FOSB ARHGAP9 PER1 JUN CEACAMP1 LINC00265-3P KLF2 POLD2P1 KRT16P3 H1-10 CSRNP1 SF1 FBRS TMEM259 NOP53 JUNB PHLDB3 LENG8 FBRSL1 CIC MEF2D MLLT6 KLF6 TLE5 RFPL4AP5
MYO15B REXO1 DUSP8 ZFP36 MIDN UBALD2 CLASRP GRK2 MYADM ARHGEF1 PPP6R1 RHOB RETREG2 ABHD17A ZNF865 ACTN4P1 ARHGAP4 MAPK8IP3 PHF1 PPP1R12C CSNK1G2 SNRNP70 TAMALIN FAM193B TMC8
HEXIM1 DNM2 TNRC18 SGSM2 TSPYL2 CCDC88B TNFAIP3 RASGRP2 BTBD2 LRCH4 MIB2 GIGYF1 SUN2 ZMIZ2 HDAC10 ATP2A3 FOSL2 EML3 PPP1R9B ATP6V0C TNK2 TGFB1 CRTC2 SPATA31A6 TUBGCP6
MCL1 MAN2C1 KMT2B PKN1 PITPNM1 AKAP17A FMNL1 CIRBP UBALD1 RNF44 SSBP4 ANAPC2 GAK CARMIL2 STK11 KDM2A MXD4 RAB11B FAM53B PKD1P1 ERF RALGDS AKNA PRR12 VPS37B
KLF13 PGGHG RAN CAPN15 MNT SPOCK2 IER2 TMC6 RIN3 KLF16 PACS1 CPXCR1 TYK2 CBX4 PIM3 CSNK1D SKI ARHGAP45 SIPA1 PPP1R15A PRKD2 TRABD ENGASE EEIG1 CD37
RARA ULK1 PARVG MAPKAPK2 KLF4 EVL WDTC1 CCT6A ARL8A DGKZ MLXIP IRS2 SF3A2 ELK1 DNAJB2 MYO9B OR2AI1P NLRP1 SBF1 CCDC88C CHD3 MAP2K7 PBXIP1 DCAF15 PRR14
BCL3 GMIP ANKRD13D CORO7 SRRM2 IL4R KDM6B ANO9 CYTH1 OGFR OR10G9 ZNF787 VPS51 MAP3K11 MED25 CSE1L DENND4B MAP2K2 CTDNEP1 SBNO2 IER5 SAP25 RBM38 TEPSIN XAB2
RASAL3 LMF2 ARHGEF18 MINK1 ATG2A GOLGA8G INSYN2B ABCA7 RAPGEF1 NR4A1 CCT5 ZNF335 PNPLA2 RTL3 XRCC5 ACAP1 PLEKHM2 CARD11 SETD1A SH3GLB2 ZSWIM8 PSMA4 MARK2 MTCL1P1 SELENOO
MKNK2 TRIM8 JOSD1 LTBP4 ZNF276 CXCR4 GNB2 IRF2BP1 SH3BP1 CLCN7 PRDX3 NBEAL2 ADGRE5 WASH6P HDAC7 ZBTB7B CEBPB NCOR2 MGRN1 NPEPL1 ATN1 RERE PAICS SYNGAP1 SYMPK
DGKQ KCNAB2 RELT MICAL1 ZFPM1 STAT6 ATXN7L3 ITPKB ARRB2 FOXS1 PSMB5 ZNF358 CTBP1 KDM4B PSMA2 VAMP2 SCAF1 IQSEC1 ARRDC2 MAFK ZBTB4 SLC38A10 CRYGA CCT8 EPN1
CSK CCT2 ZDHHC8 CCT3 ARHGDIA IRF2BP2 PSD4 CBX7 D2HGDH RNF166 GIT1 YPEL3 GNAI2 PLCB2 PSMD14 G3BP1 ACAP3 TTC7A SH2B1 MTA1 KIFC2 SRF CHMP4B GSK3A IDUA
LDB1 SETD1B MT-ND3 CEBPD TFAP2E CPSF1 SLC66A2 FLYWCH1 SLC2A4RG ATXN2L SRP9 CREBBP TNFRSF14 MRPL3 CDKN1B FOS LDHB CCT4 SENP3 EFHD2 LIMD2 DENND1C HSPD1 EHBP1L1 HDAC5
